PMC7761452 F2
Homo sapiens, Enrichr library PFOCR Pathways 2023

Study: PMC7761452
Set type: genes read from a pathway figure of a published paper
Resource: https://pfocr.wikipathways.org/

Genes (10):
CRLF3, FERMT2, LATS1, LATS2, LRCH3, LRCH4, MST1, PLK1, SAV1, TAFAZZIN
